Gene list: glutamate biosynthetic process (GO:0006537)
Species: Drosophila melanogaster
Database: FlyEnrichr library GO Biological Process GeneRIF Predicted zscore
Set type: genes predicted for the term from their co-expression with genes already linked to it

Genes (21):
Arp3 Atg6 brn Ced-12 DCTN2-p50 GABPI Gcn5 IntS14 MAPk-Ak2 mora nac OSCP1 p115 pins Ppt1 Psn ric8a Sec6 Septin2 Ssu72 thoc5
